mmu-miR-19a-5p
Mus musculus, RegNetwork

Targets (25):
- Ace2 (angiotensin converting enzyme 2)
- Npat (nuclear protein in the AT region)
- Tmx1 (thioredoxin-related transmembrane protein 1)
- Fhip1a (FHF complex subunit HOOK interacting protein 1A)
- 2010106E10Rik (RIKEN cDNA 2010106E10 gene)
- Rbms1 (RNA binding motif, single stranded interacting protein 1)
- Ddx39b (DEAD box helicase 39b)
- Gmeb1 (glucocorticoid modulatory element binding protein 1)
- Nfe2l2 (nuclear factor, erythroid derived 2, like 2)
- Cnot4 (CCR4-NOT transcription complex, subunit 4)
- Abhd3 (abhydrolase domain containing 3)
- Ahdc1 (AT hook, DNA binding motif, containing 1)
- Ulk2 (unc-51 like kinase 2)
- Edn1 (endothelin 1)
- Tagln2 (transgelin 2)
- Kdm6a (lysine (K)-specific demethylase 6A)
- Ncam2 (neural cell adhesion molecule 2)
- Ctdnep1 (CTD nuclear envelope phosphatase 1)
- Dyrk1a (dual-specificity tyrosine phosphorylation regulated kinase 1a)
- Pdcd4 (programmed cell death 4)
- Zc3h11d (zinc finger CCCH-type containing 11D)
- Lrrc57 (leucine rich repeat containing 57)
- Eif4g2 (eukaryotic translation initiation factor 4, gamma 2)
- Gatm (glycine amidinotransferase (L-arginine:glycine amidinotransferase))
- Pp2d1 (protein phosphatase 2C-like domain containing 1)
